GO term: ubiquitin protein ligase binding
Species: Candida albicans SC5314
Database: Gene Ontology annotations
Description: Binding to a ubiquitin protein ligase enzyme, any of the E3 proteins.
Identifier: GO:0031625
Synonyms: ubiquitin ligase binding
Parent terms: is a ubiquitin-like protein ligase binding
Aspect: molecular function
Evidence codes: IBA biological aspect of ancestor; IEA electronic annotation

Genes annotated directly (4):
- RTT101 (cullin): enables, IEA; IBA
- CDC53 (cullin): enables, IEA; IBA
- CAALFM_CR00370WA (cullin): enables, IEA; IBA
- CAALFM_C306810WA (anaphase promoting complex subunit 2): enables, IEA

Genes annotated directly: enables, IBA (8):
- CAALFM_C103400WA (uncharacterized protein)
- CAALFM_C110420CA (uncharacterized protein)
- CAALFM_C603180CA (uncharacterized protein)
- CAALFM_C702630WA (uncharacterized protein)
- ECM21 (Ecm21p)
- NPL4 (Npl4p)
- RIM8 (Rim8p)
- ROD1 (Rod1p)
